PMC2900209__F6
Homo sapiens, Harmonizome dataset PFOCR Pathway Figure Associations 2023

Inflammation Stages in the Acute Lung Injury in Mice. (Pathway Figure Optical Character Recognition, )

Study: PMC2900209
Link: https://pfocr.wikipathways.org/figures/PMC2900209__F6.html
Set type: pathway

Genes (29):
- MAP3K5 (mitogen-activated protein kinase kinase kinase 5)
- MAP2K7 (mitogen-activated protein kinase kinase 7)
- MAP2K4 (mitogen-activated protein kinase kinase 4)
- MAPK8 (mitogen-activated protein kinase 8)
- MKNK2 (MAPK interacting serine/threonine kinase 2)
- TNF (tumor necrosis factor)
- EPHB2 (EPH receptor B2)
- MAP3K2 (mitogen-activated protein kinase kinase kinase 2)
- MAP2K3 (mitogen-activated protein kinase kinase 3)
- MAP3K14 (mitogen-activated protein kinase kinase kinase 14)
- MAP3K6 (mitogen-activated protein kinase kinase kinase 6)
- JUN (Jun proto-oncogene, AP-1 transcription factor subunit)
- MAP2K6 (mitogen-activated protein kinase kinase 6)
- MAPK9 (mitogen-activated protein kinase 9)
- MAP4K1 (mitogen-activated protein kinase kinase kinase kinase 1)
- MAP2K2 (mitogen-activated protein kinase kinase 2)
- TRAF2 (TNF receptor associated factor 2)
- MAP3K11 (mitogen-activated protein kinase kinase kinase 11)
- PAK2 (p21 (RAC1) activated kinase 2)
- GRB2 (growth factor receptor bound protein 2)
- MAPK10 (mitogen-activated protein kinase 10)
- MAP3K3 (mitogen-activated protein kinase kinase kinase 3)
- DDIT3 (DNA damage inducible transcript 3)
- TRAF6 (TNF receptor associated factor 6)
- CRTAP (cartilage associated protein)
- MAP2K1 (mitogen-activated protein kinase kinase 1)
- RASA2 (RAS p21 protein activator 2)
- MAP3K7 (mitogen-activated protein kinase kinase kinase 7)
- JUND (JunD proto-oncogene, AP-1 transcription factor subunit)
